Organism: Homo sapiens
Source: MSigDB 2026.2.Hs, GO molecular function

Members (160):
ABCC8, ABCC9, AQP1, ATP12A, ATP1A1, ATP1A2, ATP1A3, ATP1A4, ATP1B1, ATP4A, ATP4B, CCDC51, CCT8L2, GHITM, GRIK1, GRIK2, GRIK3, GRIK4, GRIK5, HCN1, HCN2, HCN3, HCN4, KCNA1, KCNA10,
KCNA2, KCNA3, KCNA4, KCNA5, KCNA6, KCNA7, KCNAB1, KCNAB2, KCNAB3, KCNB1, KCNB2, KCNC1, KCNC2, KCNC3, KCNC4, KCND1, KCND2, KCND3, KCNE1, KCNE2, KCNE3, KCNE4, KCNE5, KCNF1, KCNG1,
KCNG2, KCNG3, KCNG4, KCNH1, KCNH2, KCNH3, KCNH4, KCNH5, KCNH6, KCNH7, KCNH8, KCNIP2, KCNJ1, KCNJ10, KCNJ11, KCNJ12, KCNJ13, KCNJ14, KCNJ15, KCNJ16, KCNJ18, KCNJ2, KCNJ3, KCNJ4, KCNJ5,
KCNJ6, KCNJ8, KCNJ9, KCNK1, KCNK10, KCNK12, KCNK13, KCNK15, KCNK16, KCNK17, KCNK18, KCNK2, KCNK3, KCNK4, KCNK5, KCNK6, KCNK7, KCNK9, KCNMA1, KCNMB1, KCNMB2, KCNMB3, KCNMB4, KCNN1, KCNN2,
KCNN3, KCNN4, KCNQ1, KCNQ2, KCNQ3, KCNQ4, KCNQ5, KCNS1, KCNS2, KCNS3, KCNT1, KCNT2, KCNU1, KCNV1, KCNV2, LETM1, LRRC26, LRRC38, LRRC52, LRRC55, MCOLN1, MCOLN3, P2RX7, PKD2, PKD2L1,
SCN2B, SLC12A1, SLC12A2, SLC12A3, SLC12A4, SLC12A5, SLC12A6, SLC12A7, SLC12A8, SLC12A9, SLC17A6, SLC17A7, SLC24A1, SLC24A2, SLC24A3, SLC24A4, SLC24A5, SLC9A1, SLC9A2, SLC9A3, SLC9A4, SLC9A5, SLC9A6, SLC9A7, SLC9A8,
SLC9A9, SLC9C1, SLC9C2, SLC9D1, SNAP25, TMEM175, TMEM38A, TMEM38B, TMEM43, TRPM5

Gene set: GOMF_POTASSIUM_ION_TRANSMEMBRANE_TRANSPORTER_ACTIVITY
potassium ion transmembrane transporter activity
Exact source: GO:0015079
